Gene set: malondialdehyde
Species: Homo sapiens
Database: Harmonizome dataset GeneRIF Biological Term Annotations
Set type: biological term
Association: gene-biological term associations from literature-supported statements describing functions of genes
Measurement: association by literature curation

Genes (21):
ADA, LEP, ARMS2, ERCC2, CCL5, CYBA, GSTT1, PON1, GPX1, EDN1, CXCR4, GSTM1, COQ10A, AGER, CAT, TNF, APOA1, EPO, MMP9, CFH, ABCA1
